Organism: Homo sapiens
Source: TargetScan Human 7.2
Method: predicted from conserved seed matches in 3' UTRs; 8mer sites are usually the strongest, then 7mer-m8 and 7mer-A1

Predicted targets whose best site is 7mer-a1 (74):
OMA1, C1orf21, KLHL23, SRSF1, CSRNP3, HS2ST1, EIF1, RBM15B, BTAF1, FGB, RGP1, C1orf52, ROBO1, PTGR3, TVP23A, KCNE4, GLIS3, BMP7, CNNM4, STYX, EEF1A1, VAPB, SCN1A, HIF1A, SDK1,
RCHY1, BCLAF1, DDX46, ASXL2, CBX5, SH3KBP1, ENAH, MMAB, MEX3C, MFHAS1, TMEM132E, ATP2A1, LIPH, FAF1, MMP16, SYNM, ITGB8, CEP15, PPP1CB, AC012215.1, STRN, NRXN3, RAB2A, NDUFB9, PARP12,
CBX6, TSC22D2, PGP, STC2, SLC6A6, TLN2, FEM1C, IRAG1, PDE4D, SAMD12, ACVR1C, DPP10, AGO1, FBXL3, EIF5, UNC5D, HNRNPU, CSNK1A1, YME1L1, BTG1, FBN1, CPE, HMGB3, DNAJA2

Predicted targets whose best site is 7mer-m8 (163):
DEDD2, CKLF-CMTM1, TMEM107, GPATCH2L, SYNPO2, CDX2, RNF20, HMG20A, TBL2, KCNH1, CEP57L1, FGF12, HFE, B3GNT5, GDNF, NHSL2, GBA1, TMEM106A, ZNF366, TRIM66, TMEM167A, ELAPOR2, SLC2A3, FBXL20, PCP4L1,
PTPRT, GRIN2B, ANKRD52, PRCD, SIX3, RAB11A, LRRC59, NAV1, IRF1, AGO3, RPP14, TCEANC2, FYTTD1, ELP4, SLC22A3, SMAD9, SP8, CMTM1, PPP2R1A, VEZT, VASH2, SLC39A10, FUT4, SLC48A1, RIC3,
RAB13, RANBP10, KCMF1, HNF1A, ANGEL2, EHD3, AP3D1, ADO, CCL22, NAT10, SERTAD4, SAMD14, MFF, R3HDM2, CC2D1B, DCX, CBL, NOVA1, SPTBN2, MAPK1IP1L, PCNX1, CDIP1, ELF2, SRGAP2, NRL,
STX7, POU6F2, AC140061.12, MMP24, GUCY1A2, BRK1, PELI2, TNPO3, TSC22D1, SYS1, VPS36, C2CD2, GRM5, SH2D4B, NOMO3, DBNL, VASP, PTEN, MSH6, YPEL5, MSN, PSD3, PCDH17, ASRGL1, ZNF148,
PHB2, IRS4, PLEKHA8, NOMO2, TSPAN14, MYLIP, KLHL14, SPTBN1, NOMO1, AP5M1, EPB41L1, NEBL, ABHD15, ZBTB14, POU3F1, HSPBAP1, CAPRIN1, OTUB2, YOD1, CDK14, PCDH1, SLF1, ATG2A, SEC61A1, CNNM1,
ATP6V0A2, TSPAN18, COLQ, PPP1R15B, HAPLN4, SPAG9, MAP3K11, HIF1AN, U2SURP, AKAP11, KLB, UBE2G1, FMN1, SCARB2, ARHGEF39, NCOR1, PLEKHA6, ESRP2, COA7, NUDT5, SRRM4, LSM11, COPS2, PABIR1, YY1,
KLF12, PCED1A, RPS6KA4, SRI, PRKAB1, CREBRF, INTS5, SLC13A5, DNAJB2, DCBLD2, RNF216, PIGR, TLR4

Predicted targets whose best site is 8mer (115):
- AHCY (adenosylhomocysteinase)
- ALCAM (activated leukocyte cell adhesion molecule)
- ALX1 (ALX homeobox 1)
- ANGPT2 (angiopoietin 2)
- ANKRD33B (ankyrin repeat domain 33B)
- APBB2 (amyloid beta precursor protein binding family B member 2)
- ATG4A (autophagy related 4A cysteine peptidase)
- ATP8A2 (ATPase phospholipid transporting 8A2)
- AVPI1 (arginine vasopressin induced 1)
- BNC2 (basonuclin zinc finger protein 2)
- C1GALT1 (core 1 synthase, glycoprotein-N-acetylgalactosamine 3-beta-galactosyltransferase 1)
- C6orf120 (chromosome 6 open reading frame 120)
- CACUL1 (CDK2 associated cullin domain 1)
- CAMK4 (calcium/calmodulin dependent protein kinase IV)
- CCDC71L (coiled-coil domain containing 71 like)
- CCNG2 (cyclin G2)
- CDC5L (cell division cycle 5 like)
- CDON (cell adhesion associated, oncogene regulated)
- CLCN2 (chloride voltage-gated channel 2)
- CNTD1 (cyclin N-terminal domain containing 1)
- COLGALT2 (collagen beta(1-O)galactosyltransferase 2)
- CTCF (CCCTC-binding factor)
- CUX2 (cut like homeobox 2)
- DBT (dihydrolipoamide branched chain transacylase E2)
- DDI2 (DDI proteasomal shuttling factor 2)
- DDX31 (DEAD-box helicase 31)
- EDEM3 (ER degradation enhancing alpha-mannosidase like protein 3)
- ELAVL2 (ELAV like RNA binding protein 2)
- ELOVL6 (ELOVL fatty acid elongase 6)
- EMSY (EMSY transcriptional repressor, BRCA2 interacting)
- ETS1 (ETS proto-oncogene 1, transcription factor)
- F8 (coagulation factor VIII)
- FAM161A (FAM161 centrosomal protein A)
- FBXO9 (F-box protein 9)
- FHOD3 (formin homology 2 domain containing 3)
- FLRT3 (fibronectin leucine rich transmembrane protein 3)
- FYCO1 (FYVE and coiled-coil domain autophagy adaptor 1)
- GPRIN1 (G protein regulated inducer of neurite outgrowth 1)
- GRSF1 (G-rich RNA sequence binding factor 1)
- GTF3C2 (general transcription factor IIIC subunit 2)
- GXYLT1 (glucoside xylosyltransferase 1)
- H2BC17 (H2B clustered histone 17)
- HIPK3 (homeodomain interacting protein kinase 3)
- HRK (harakiri, BCL2 interacting protein)
- ILK (integrin linked kinase)
- JADE2 (jade family PHD finger 2)
- KDM3A (lysine demethylase 3A)
- KMT2E (lysine methyltransferase 2E (inactive))
- LASP1 (LIM and SH3 protein 1)
- LOC100506869 (uncharacterized LOC100506869)
- LPP (LIM domain containing preferred translocation partner in lipoma)
- LSAMP (limbic system associated membrane protein)
- MAGEB10 (MAGE family member B10)
- MAGI2 (membrane associated guanylate kinase, WW and PDZ domain containing 2)
- MAP1B (microtubule associated protein 1B)
- MAP7 (microtubule associated protein 7)
- MARCHF3 (membrane associated ring-CH-type finger 3)
- MED13 (mediator complex subunit 13)
- MEGF11 (multiple EGF like domains 11)
- MELK (maternal embryonic leucine zipper kinase)
- MGAT5 (alpha-1,6-mannosylglycoprotein 6-beta-N-acetylglucosaminyltransferase)
- MID1 (midline 1)
- MORC3 (MORC family CW-type zinc finger 3)
- MYH9 (myosin heavy chain 9)
- NCKAP1 (NCK associated protein 1)
- NFATC2 (nuclear factor of activated T cells 2)
- NOP2 (NOP2 nucleolar protein)
- NPFFR1 (neuropeptide FF receptor 1)
- NUP62CL (nucleoporin 62 C-terminal like)
- NXPH2 (neurexophilin 2)
- OTUB1 (OTU deubiquitinase, ubiquitin aldehyde binding 1)
- PABIR3 (PABIR family member 3)
- PAK3 (p21 (RAC1) activated kinase 3)
- PAQR3 (progestin and adipoQ receptor family member 3)
- PFKM (phosphofructokinase, muscle)
- PLEKHM3 (pleckstrin homology domain containing M3)
- PLGRKT (plasminogen receptor with a C-terminal lysine)
- PLPPR4 (phospholipid phosphatase related 4)
- PLXNA2 (plexin A2)
- PPP1R12B (protein phosphatase 1 regulatory subunit 12B)
- PRADC1 (protease associated domain containing 1)
- PUM2 (pumilio RNA binding family member 2)
- PWP1 (PWP1 homolog, endonuclein)
- RBPMS (RNA binding protein, mRNA processing factor)
- RNF125 (ring finger protein 125)
- RUNX1T1 (RUNX1 partner transcriptional co-repressor 1)
- S1PR1 (sphingosine-1-phosphate receptor 1)
- SH2B3 (SH2B adaptor protein 3)
- SH3BP5 (SH3 domain binding protein 5)
- SIX1 (SIX homeobox 1)
- SLC12A2 (solute carrier family 12 member 2)
- SLC24A2 (solute carrier family 24 member 2)
- SLC25A16 (solute carrier family 25 member 16)
- SLC30A6 (solute carrier family 30 member 6)
- SLC71A1 (solute carrier family 71 member 1)
- SMIM14 (small integral membrane protein 14)
- SMURF2 (SMAD specific E3 ubiquitin protein ligase 2)
- SORCS3 (sortilin related VPS10 domain containing receptor 3)
- SOX17 (SRY-box transcription factor 17)
- SPRED1 (sprouty related EVH1 domain containing 1)
- STRN3 (striatin 3)
- SUN2 (Sad1 and UNC84 domain containing 2)
- TBPL1 (TATA-box binding protein like 1)
- TET3 (tet methylcytosine dioxygenase 3)
- TMEM237 (transmembrane protein 237)
- TMEM65 (transmembrane protein 65)
- TPM1 (tropomyosin 1)
- TRNP1 (TMF1 regulated nuclear protein 1)
- UBE2E1 (ubiquitin conjugating enzyme E2 E1)
- USP25 (ubiquitin specific peptidase 25)
- XKR4 (XK related 4)
- ZBTB43 (zinc finger and BTB domain containing 43)
- ZFP14 (ZFP14 zinc finger protein)
- ZNF576 (zinc finger protein 576)
- ZNF618 (zinc finger protein 618)

microRNA family: miR-542-3p
